GO term: establishment of Golgi localization
Species: Macaca mulatta
Database: Gene Ontology annotations
Description: The directed movement of the Golgi to a specific location.
Identifier: GO:0051683
Synonyms: establishment of Golgi apparatus localization; establishment of Golgi body localization; establishment of Golgi localisation
Parent terms: is a Golgi localization; is a establishment of localization in cell; is a establishment of organelle localization
Aspect: biological process
Evidence codes: IBA biological aspect of ancestor; IEA electronic annotation

Genes annotated directly (1):
- ARHGAP21 (Rho GTPase activating protein 21): involved in, IEA; IBA

Genes annotated directly: involved in, IEA (5):
- NHERF1 (NHERF family PDZ scaffold protein 1)
- PDCD10 (programmed cell death 10)
- RIPOR1 (RHO family interacting cell polarization regulator 1)
- STK25 (serine/threonine kinase 25)
- YWHAZ (tyrosine 3-monooxygenase/tryptophan 5-monooxygenase activation protein zeta)
